Organism: Canis lupus familiaris
Source: Gene Ontology annotations
Aspect: biological process
Evidence codes: IEA electronic annotation; ISS sequence or structural similarity

Genes annotated directly (1):
- ARHGAP35 (Rho GTPase activating protein 35): involved in, ISS; IEA

Genes annotated directly: involved in, IEA (5):
- CDK5R1 (cyclin dependent kinase 5 regulatory subunit 1)
- CRTAC1 (cartilage acidic protein 1)
- EPHB2 (EPH receptor B2)
- EPHB3 (EPH receptor B3)
- RTN4 (reticulon 4)

Further genes annotated to more specific terms (1):
- EPHA4 (EPH receptor A4)

GO term: axonal fasciculation
The collection of axons into a bundle of rods, known as a fascicle.
Identifier: GO:0007413
Parent terms: is a neuron recognition; is a neuron projection fasciculation; part of axon development
Child terms with annotated genes: fasciculation of sensory neuron axon (1); fasciculation of motor neuron axon (1)
